Organism: Caenorhabditis elegans
Source: Gene Ontology annotations
Aspect: biological process
Evidence codes: IBA biological aspect of ancestor; IEA electronic annotation; IMP mutant phenotype; ISS sequence or structural similarity

Genes annotated directly (4):
- ech-1.1 (Trifunctional enzyme subunit alpha, mitochondrial): involved in, IEA; IBA
- ech-4 (Delta(3),Delta(2)-enoyl-CoA isomerase): involved in, IMP PMID:21539519; IBA
- maoc-1 (MaoC-like domain-containing protein): involved in, IBA; ISS PMID:20176933
- ech-1.2 (Trifunctional enzyme subunit alpha, mitochondrial): involved in, IEA; IBA

Genes annotated directly: involved in, IBA (18):
acaa-2 B0272.4 C32E8.9 cpt-2 decr-1.1 decr-1.2 decr-1.3 dhs-28 ech-5 ech-7 ech-8 ech-9 hacd-1 pmp-1 pmp-2 pmp-3 pmp-4 pmp-5

Genes annotated directly: involved in, IBA; IEA (4):
B0272.3, ech-6, F54C8.1, hadb-1

Genes annotated directly: involved in, IEA (12):
acox-1.3, F58A6.1, acox-1.1, etfb-1, cpt-1, acdh-10, acox-1.5, acox-1.4, acox-1.6, Y25C1A.13, acox-1.2, acox-3

Further genes annotated to more specific terms (7):
acdh-5, acdh-6, acdh-7, acdh-8, acds-10, etfa-1, F54D5.7

GO term: fatty acid beta-oxidation
A fatty acid oxidation process that results in the complete oxidation of a long-chain fatty acid. Fatty acid beta-oxidation begins with the addition of coenzyme A to a fatty acid, and occurs by successive cycles of reactions during each of which the fatty acid is shortened by a two-carbon fragment removed as acetyl coenzyme A; the cycle continues until only two or three carbons remain (as acetyl-CoA or propionyl-CoA respectively).
Identifier: GO:0006635
Parent terms: is a fatty acid catabolic process; is a fatty acid oxidation
Child terms with annotated genes: fatty acid beta-oxidation using acyl-CoA dehydrogenase (9); fatty acid beta-oxidation using acyl-CoA oxidase (7)
